Disease: trichohepatoenteric syndrome 1
Species: Danio rerio
Database: Alliance of Genome Resources disease annotations
Description: A trichohepatoenteric syndrome that has material basis in homozygous or compound heterozygous mutation in the TTC37 gene on chromosome 5q15.
Identifier: DOID:0111415
Synonyms: SKIC3-RELATED CONDITION; THES1; TTC37-RELATED DISORDERS
Parent terms: is a trichohepatoenteric syndrome
Evidence codes: IEA electronic annotation

Associated genes (1):
- skic3 (SKI3 subunit of superkiller complex): implicated via orthology, IEA based on SKIC3 (Hsa)
